microRNA: gga-miR-219a
Species: Gallus gallus
Database: miRDB v6.0
Method: targets predicted by MirTarget, scored from 50 to 100; a score above 80 is most likely real

Predicted targets, score 80 to 90 (49):
MOB4, SDK1, LOC100857119, ATPAF1, DNAL1, SLC10A7, RBMS3, CCDC92B, CXXC5, PRDM16, MIER3, CLMN, BRF1, FBXL17, DAZAP1, DNAJC6, LANCL3, CHD7, PITPNM2, RIMS1, CERT1, CDYL2, HOXD3, ISL1, MRPS10,
LIMCH1, ELMOD2, FBXO3, ANKRD44, CCSAP, REST, PTPRM, RNF149, PRELID1, TENM2, LRRC2, PRKD3, GLTSCR1L, NT5C2, ALKBH3, UAP1L1, CNRIP1, LEPROT, PRSS35, MPZL3, TBXT, SKIDA1, CAMK1D, MBNL1

Predicted targets, score 90 to 100 (28):
CRLF3, CLOCK, MEGF11, PPARGC1A, SOX5, PRDM1, MFAP3, PITPNA, GXYLT1, CCDC153, NR2C2, GRK7, ZBTB18, TSC22D2, OSGEPL1, PCDH17, SP4, GPRC5B, RECK, PDGFRA, KCNH8, PAK6, RASSF3, DDAH1, KLHL11,
LEF1, PARD3, ELOVL7

Transcript models since retired from RefSeq, score 80 or more (53):
XM_004935549 XM_004938794 XM_004939343 XM_004939910 XM_004939911 XM_004941288 XM_004941290 XM_004941292 XM_004949224 XM_004949225 XM_015275926 XM_015276135 XM_015276136 XM_015276137 XM_015277237 XM_015278277 XM_015278735 XM_015280086 XM_015281443 XM_015282881 XM_015282882 XM_015282883 XM_015282884 XM_015282885 XM_015282886
XM_015282887 XM_015282888 XM_015282889 XM_015282890 XM_015282891 XM_015282892 XM_015283680 XM_015283846 XM_015286277 XM_015286278 XM_015286513 XM_015286694 XM_015287081 XM_015287082 XM_015287083 XM_015287084 XM_015288644 XM_015292238 XM_015293581 XM_015293646 XM_015294102 XM_015294103 XM_015294105 XM_015294793 XM_015294795
XM_015294798 XM_418290 XM_421333
